lipid binding
Candida albicans SC5314, Gene Ontology annotations

Binding to a lipid.

Identifier: GO:0008289
Parent terms: is a binding
Child terms with annotated genes: steroid binding (14); fatty acid binding (3); phospholipid binding (40); diacylglycerol binding (1); sphingolipid binding (1); fatty acid derivative binding (2)
Aspect: molecular function
Evidence codes: IBA biological aspect of ancestor; IDA direct assay; IEA electronic annotation

Genes annotated directly (8):
- CAALFM_C108840WA (uncharacterized protein): contributes to, IBA
- CAALFM_C207640WA (uncharacterized protein): contributes to, IDA PMID:25548150; IBA
- CAALFM_CR09590WA (ubiquinone biosynthesis protein): enables, IEA; IBA
- OBPALPHA: enables, IEA
- PKH2 (serine/threonine protein kinase): enables, IDA PMID:26743850
- RVS161 (amphiphysin-like protein): contributes to, IDA PMID:25548150; IBA
- RVS162 (Rvs162p): contributes to, IDA PMID:25548150; IBA
- RVS167 (amphiphysin): contributes to, IDA PMID:25548150; IBA

Genes annotated directly: enables, IBA (9):
CAALFM_C700120WA, LSP1, MMM1, WH11, CAALFM_C504050WA, C5_02110W_A, TCB1, TCB3, PIL1

Further genes annotated to more specific terms (60):
OPY1, ENT2, CAALFM_C202000WA, CAALFM_CR01280CA, CAALFM_C112430WA, SLA2, OSH2, CAALFM_C307280CA, CAALFM_C703480WA, CAALFM_C107440WA, CAALFM_C600890WA, TFS1, VPS27, CAALFM_C403810WA, EBP1, BEM3, PXP2, CAALFM_C100920WA, OBPA, PCT1, CAALFM_C400590CA, VPS36, GLE1, OSH4, SPO72,
NCR1, POX1, GIN4, ATG18, CTA2, TLO9, NSP1, PTH1, MSS4, CHO1, SEC3, ENT3, CAALFM_C210470CA, TLO1, CAALFM_C700790WA, CAALFM_C109840CA, CBP1, OSH3, RBE1, CAALFM_C201310WA, CAALFM_C302120WA, CAALFM_C405350WA, HET1, CAALFM_C103330CA, POX1-3,
CAALFM_C108340CA, VPS17, AUT7, RBT4, CTA24, NUM11, CAALFM_C403850WA, HOF1, CDR1, ACB1
